Organism: Mus musculus
Source: MSigDB 2026.2.Mm, Mammalian Phenotype Ontology

Members (30):
Gpr34, Cd300lf, Samsn1, Ccr1, Dusp4, Tnfaip8l2, Dmd, Gstt2, Nfkbid, Sirt7, Grn, Ptpn22, Stat6, Ptpn2, Trafd1, Aire, Msr1, Abcg1, Tnfsf12, Mir21a, Marchf2, Map4k1, Mefv, Cebpb, Ifng,
Tnfrsf10b, Il19, Itgax, Pink1, Pilrb1

Set: MP_INCREASED_INTERLEUKIN_12_SECRETION
increase in the production or release of a heterodimeric cytokine that plays a role in innate and adaptive immune responses; it is produced by dendritic cells, macrophages and a variety of other immune cells and plays a role in the stimulation of interferon-gamma production by T-cells and natural killer cells
Exact source: MP:0008663
